# Cortical amygdalar area, anterior part

Organism: Mus musculus
Source: Enrichr library Allen Brain Atlas
Set type: genes expressed above or below the brain average in a brain structure
Resource: http://www.brain-map.org/

Up-regulated or higher (301):
Abca8b, Abcg2, Abhd5, Acot8, Acy1, Adamts13, Adcy5, Adcy6, Adm, Afp, Agtr1a, Ahsg, Aldh18a1, Aldh6a1, Alkbh2, Amigo3, Angptl7, Ankmy2, Antxr2, Antxrl, Anxa10, Ap2m1, Apln, Atpsckmt, Aup1,
Aurkb, Aurkc, B3gat2, Bcl9, Bcl9l, Bdh2, Bik, Bloc1s1, Bub1, C15ORF48, C16ORF93, C19ORF25, C4ORF17, C9ORF135, Ca13, Ca8, Capn13, Capn9, Casz1, Cav1, Cbx5, Ccdc42, Ccdc63, Ccdc93, Ccin,
Ccnb1, Ccrl2, Cd209a, Cd74, Cdc42ep5, Cdh16, Cdhr1, Cdon, Cfb, Chchd6, Clca1, Cldn10, Clec11a, Col5a2, Col6a6, Cops8, Crabp2, Crim1, Crip3, Crisp2, Crtc2, Cspg4, Cyp2e1, CYP3A7, CYP4F22,
Ddx3y, Dhrs11, Dlg5, Dmbt1, Dmrtb1, E2f2, Ears2, Eddm3b, Eif4ebp3, Eif4enif1, Elmo3, Emg1, Emp3, Entr1, Epx, Ercc6l, Erlin1, Ern2, Fahd1, Fam111a, Fastkd3, Fastkd5, Fbxo16, Fbxo8, Fjx1,
Foxl1, Fut2, Gata3, Gcc2, Gch1, Gin1, Glra3, Gmds, Gnb1l, Gnpat, Gnrh1, Golph3l, Gpa33, Gpr6, Gprc6a, Gps2, Grhl1, Grik1, Grin3a, Gtf2h1, Hand1, Hltf, Hmg20b, Hook3, Hsd17b2,
Hsd3b1, Igbp1, Il17b, Il2rg, Ildr1, Ino80c, Irak3, Kcne4, Kcnj16, Kcnv2, Klk10, Klk12, Kprp, Kremen2, Krt20, Krt24, Kti12, Lancl2, Lck, Lime1, Lipi, Lmo7, LOC102288414, Lrba, Lrrc18,
Lrrc25, Lrrc69, Lypd1, Macrod1, Mad2l1bp, Marcksl1, Mcat, Mcoln2, Mdh1b, Mef2b, Meltf, Mep1a, Mfng, Mia2, Morn2, Mrgprx2, Mrps18c, Ms4a13, Mst1r, Msx2, Mtmr10, Mucl3, Mybpc3, Mycbp, Mylk3,
Nab1, Nanp, Ndn, Nhlrc2, Nipbl, Nle1, Nme3, Nrtn, Nt5dc2, Nup43, Nupr1, Nutf2, Oma1, Osgin1, Pah, Pak3, Paqr3, Pbld1, Pcdh11x, Pcdha4, Pde6a, Pigm, Piwil1, Pkig, Plac1,
Pnck, Pnrc2, Polr2b, Pou2af1, Ppm1g, Ppp1r7, Proc, Prph, Prr15l, Prss21, Ptger4, Pth1r, Ptpn6, Pum1, Pxmp2, Pxn, Rab19, Rab27a, Rbm39, Rcc1l, Rhbdf2, Rnase12, Rnpepl1, Robo4, Rprm,
Rtl3, Rubcnl, Runx1t1, Rxrg, Saa1, Scg2, Scgb3a2, Scn5a, Sdcbp2, Sele, Sim1, Six1, Slc16a14, Slc16a8, Slc22a12, Slc25a22, Slc25a35, Slc25a43, Slc34a2, Slc41a3, Slc43a1, Slc44a3, Slc52a2, Slc67a2, Lat2,
Smagp, Smyd3, Snip1, Soat2, Spaca1, Spon2, St14, Stat5b, Tacr1, Tapbpl, Tbpl1, Tceal9, Tcf23, Tek, Tekt3, Tff3, Timm50, Tipin, Tmc4, Tmem120b, Tmem168, Tmem213, Tmem219, Tmie, Tmlhe,
Tnfaip3, Tns2, Tox3, Tpd52l1, Tram1l1, Trib3, Trim28, Tsga10ip, Tspan10, TTC30A, Ucp2, Uhrf1, Vil1, Vldlr, Wfikkn2, Wnt1, Wnt3a, Wnt9a, Xrcc6, Yod1, Zbtb49, Zbtb7c, Zfp28, Zfp354a, ZNF483,
Zswim3

Down-regulated or lower (300):
Gtpbp8, Cdkn2b, Tdrd1, Igdcc4, Mcm8, Bace1, Kif13a, Map3k4, Llgl1, TNFRSF10A, Hopx, N4bp3, C11ORF74, Cib3, Col27a1, Prkra, Col2a1, Sqstm1, Miga1, Cldn11, Arhgef10l, Nudcd1, Med19, Or52b4, Nfasc,
C16ORF13, Paqr8, Acbd4, Atr, Zfp260, Zfp36l2, Cish, Tpd52l2, Sowahb, Agl, Pcid2, Iah1, Scand1, Sema4a, Rab39b, Stard5, Marchf11, Rgs5, Hdx, Idua, Tbc1d23, Hoxa5, Pmel, Tyw1, Lsm5,
Pi4k2a, Fam53c, Hspa13, Cpm, Anln, Mtss1, Slc35b1, Pdcd1, Tbcd, Ankrd34b, Gpm6a, Sema7a, Atrx, Sfn, Actbl2, TP53BP2, Nmral1, Bach2, Rgs9bp, Dand5, Slc5a12, Ckap5, Cops3, Lypla1, Tpi1,
C2ORF81, Htr4, LOC101929469, Hdhd3, Krt6b, Vezf1, OR13C8, Ubxn8, Amn, Ing1, Akr1b1, C9orf72, Sirt2, Sec24b, Ddit3, Abhd14a, Slc25a39, TAZ, Slc35d2, Atic, Frmd4b, TP63, C1galt1c1, Rrp1b, Letm2,
Agbl2, Dmac2l, Urod, Ppard, Tifa, Ctnna3, Ephb1, Dscc1, Adamtsl3, Zfp1, Zmynd19, Gpc2, Tspan11, Lyrm4, Tm7sf3, C1ORF27, Snx14, Nrbp1, Antkmt, Tiparp, Dcaf8, Psat1, Calcb, Gdpd3, ZNF266,
Ptchd1, Tlr1, Fam161b, Ppp1r14a, Tpx2, C14ORF166, Drg1, Nr0b2, Dnajc11, Klc4, Etfb, Fam170a, Med18, Drc4, Zranb1, Atp6v1g2, Gtf2b, CLCA4, Il15ra, Pde7a, Mvd, Kcnj10, Vegfb, Rufy2, Kif5a,
Xpc, Psmb2, Mettl1, Unc5b, Glb1l3, Cox7b, Stxbp3, Txndc17, Slc12a5, C16ORF58, Tut1, Has2, Rdh14, Nap1l4, Gdf3, Arid4b, Scnm1, Eeig1, Padi2, Pcgf3, Nkain3, Prkn, Adipor2, Veph1, Gatm,
Ube3c, Dscam, Nap1l3, Nr1d2, Wscd1, Cxxc4, Rabac1, Gart, KIAA0930, Klhl9, Sod1, Uqcr10, Tmt1a, Nars1, Thy1, Oat, Septin7, Emb, Pold4, Lrrc8c, Fgd3, Ruvbl2, Rtel1, Zswim5, Adam9,
Mtus1, Cabyr, Cpvl, Smarcd2, Nt5dc1, Ghsr, Pdcl3, Pdcd2, Dok1, Mthfd1, Nfatc3, Zfp30, Cpne1, Tom1l2, Carmil1, Wnt7b, Prep, Sp1, Acss2, Tspan17, Zbtb40, Fam193a, Ubxn7, Hspa8, Tnrc6a,
Tmem126b, Itgb1bp1, Gfra3, Tcirg1, Myo10, Fpgs, Anxa9, Or2b11, Stk25, Pde3a, Fnbp1, Crybb2, ZNF804B, Optc, Ltc4s, Wwp1, Syce1, Cdr2l, Scgn, Npc1, Mtrex, Atp1b3, Slc20a1, Immt, Mtmr1,
Btla, Nfatc2, Tlr5, Rinl, Psme3ip1, Phlpp1, Or4k5, Psmg1, Angpt4, Cpxm1, Kbtbd11, Rnf128, Bphl, Faf2, Arhgef10, Atp5f1a, Cecr2, Ddx55, Slc28a3, Micall2, Dusp10, Suclg1, Nfe2l3, Cntnap2, Pnn,
Senp8, Stox1, ACSM2A, Klk6, Asl, Iars2, Ociad1, Zfp407, Ptprm, Mgmt, Adck5, Cadps, Atp11a, Paqr6, Exog, Cplx1, Gnb3, Zdhhc9, Gins1, Tpo, Pptc7, Lrrc46, Cnn3, Zfp354b, Cxcl3
